Organism: Homo sapiens
Source: miEAA, GO Annotations mature

microRNAs (1):
- hsa-miR-210-3p

microRNA set: hypoxia-inducible factor-1alpha signaling pathway (GO:0097411)
